# hsa-miR-554

Organism: Homo sapiens
Source: Enrichr library TargetScan microRNA 2017
Set type: predicted targets of a microRNA
Resource: http://www.targetscan.org/

Genes (1276):
DNAJA4, SAMD5, PPP1R15B, RUBCN, ADAMTS8, HNF4G, TEC, POLE3, BCL6B, CACNB4, FBXO33, PSD3, LIX1, ABL1, CHRDL1, ANKFY1, ASXL2, UBE2L3, PHF21B, SRFBP1, DDX47, ALCAM, STS, RMDN1, KICS2,
FRMD1, SLC9A1, PAPOLG, GNAI3, ACAP2, FAM169A, KAT7, TOX4, RHOA, RNF20, PSMB2, ATG14, CDK14, FZD5, RBM18, NAB1, GPR180, WDR48, PRDM7, IRF9, STK4, GTPBP1, FIG4, STK36, THSD7B,
KIAA0930, TFCP2L1, POU4F2, ELOVL5, AP3M2, DDIT4, PGAM5, CLMN, TEX2, KRTAP24-1, ZBED4, KDM4A, HS2ST1, GALR1, CHRNA3, EDAR, STRBP, PAX7, RALYL, ZFP36L1, ZIC4, PODXL, PRKAG3, PVR, SLC37A2,
FANCM, GJB3, MYCBP2, MAP3K8, GYPE, RBMX, PRKCSH, ODAPH, OTUD4, CHST14, POFUT3, SRD5A3, NAA25, CSPG4, U2SURP, DNAJC9, MAPK6, CEP126, CMKLR1, RPL15, CYP7A1, JAM3, EPN2, ZMYM6, RNF169,
TMEM121B, TSEN2, RAVER2, TPX2, HSPA5, LTA, RFX2, CDH6, NPTXR, AKAP11, CTTNBP2, ZNF398, DACH2, JADE2, HNRNPU, TMPO, MRPL52, RAB3IP, SYNDIG1L, ZZEF1, PLEKHH2, COX14, EIF1, KCNK10, SNX29,
ADAM12, PDE4A, SKA2, NDUFAF6, RFT1, MAK16, FBXO41, MRPL17, ANGPTL2, SLC15A1, MLEC, GALP, ELK4, TNIK, RALGDS, CLHC1, SERINC5, CGGBP1, PRMT2, CTSK, KIDINS220, LRPPRC, SCARA3, YPEL1, NANOS1,
IPO7, SLC37A3, ITCH, RNF24, PPP1R3D, CD84, SPEF2, THEM4, BLTP3A, AAGAB, PRPF40B, TMEM170B, SHC3, ZNF835, LRAT, NHSL1, AARS2, SLC10A6, CCDC9B, RTKN2, RASGRP3, BTN3A1, TMEM237, ACACB, CPT2,
PTGER3, IFFO2, FLRT2, ZBTB6, TMEM106B, SLITRK6, IL4R, GABRE, RASAL2, SETBP1, BCAT1, AREL1, DBT, KRAS, ARHGAP29, ABHD15, ZFP91, TRAF3, MAOB, MRPS14, GSK3A, PUS10, ZNF24, BEAN1, TMEM97,
RBBP9, ZNF629, HSDL2, EPHA10, NTN1, FEZF1, SCLT1, GJB2, CTCFL, GJB7, ZNF260, UNC5C, PREX2, LRIT1, DDA1, SEMA3G, NPNT, TAOK3, HCN4, GFPT1, RCOR2, PIK3R1, DOK6, PXDC1, SIM1,
RCSD1, SC5D, PTEN, SHROOM3, GIMAP8, ASAP3, HMGN3, PPP2R2A, AKAP6, AEBP2, TENT4B, SALL1, PDCD6IP, SSR1, INHBE, PGR, LGSN, BAK1, CD59, THAP5, LCA5, GDAP2, TPM3, DUSP4, LAMC1,
CPPED1, UBE3C, RIC8B, CREBZF, MRPL30, EXOC4, PIN4, MITF, IRAK3, SHROOM2, UPB1, BCKDHA, IKZF2, PLEKHG7, BTN3A2, GUCA1B, DHRS7B, PPFIBP1, FMNL3, THRSP, SPARC, RNF185, ASCC3, PRKCB, PRUNE1,
HPGD, TMBIM1, RPTN, CCDC137, PDGFRA, TENT5C, AVPR1B, RGS6, NR2F2, NPAS3, ICMT, INO80D, CTNND1, RDH10, ZSCAN25, CTXN2, FGD4, RGPD6, LCOR, DDX3X, KLF12, KCNMA1, HMGCS1, C12orf43, ABI1,
GMFB, NUCKS1, PLEKHA8, ADM2, FUT9, SKIC3, GPCPD1, GLRX3, APOOL, SMU1, DYNC2LI1, OLA1, DTX1, CHCHD7, SRXN1, BDKRB2, CCSAP, LINC02872, IPPK, DUOX1, TEP1, FAM219B, BDNF, CTDP1, XPR1,
NCALD, URM1, ZFYVE26, RAD9A, PSMD3, EMC10, LTV1, SRGAP2, YARS1, C18orf54, DDX6, ZFX, RPE, SMARCE1, CARNS1, NXPH2, ZBTB38, SLC46A1, SLAMF7, CHML, YPEL2, ZNF142, TNNI1, ANO7, MCAM,
FOXK2, LIFR, NAA38, TDRD6, DSG3, ALDH5A1, MAGI2, OAS3, THSD4, URB1, RAB39B, LRRC59, TANGO6, GFRA1, BRCA1, SRD5A1, KCTD10, PRLR, IRS1, RNF125, CAMK2D, IYD, CHM, MYH15, TMEM33,
ZNF217, FGG, CYTH4, DNAJC5G, PSME2, TRIM2, UBN1, MANEAL, EXOC5, TMEM231, ARCN1, SLC35A2, FMNL2, GDAP1, EPHA5, UBE2J1, ZNF322, BTBD2, SLCO1B3, PHF14, TOMM40L, AAK1, ENTPD7, KIFC2, ADGRE2,
TK2, GCSAM, WDR17, TMEM196, BEST4, TMEM86A, ACTR1A, MLH3, TACR2, VCL, ABCD2, C1QTNF3, VPS33A, GMNC, ALDH1L2, ERCC4, TRPS1, CCDC50, EFNA3, SPIN3, CA5B, PDGFB, CYS1, KLK2, AKNA,
CEMIP, SMAD3, ARMC7, FBP2, STXBP4, MEAK7, CCNDBP1, WWC2, C3orf52, MAPRE2, SPATS2L, DENND1B, USP53, IPO8, TRANK1, EIF2S1, HLA-DOA, SLC6A7, RGPD8, VSTM4, BEND4, TCEA1, ARHGAP35, ELF1, PCARE,
ZNF470, NR5A2, RHOQ, MAP3K13, TNS4, PIK3R3, THUMPD1, ATAD3B, SEC24A, KLRG1, FSD1L, OSTM1, SYNJ2, TRAPPC3, HOXD4, CSRNP3, TGFBR3, BRAF, SMG7, CADPS2, TRMT2A, PLD1, PLEKHH1, DCAF13, REXO1L1P,
MTERF4, CCR5, WHR1, CELF2, CCNT2, NSL1, FAM149B1, FOXF1, TAF8, PIM1, POU2F1, ZBTB41, KMT2A, CA2, CCNL2, TRIM63, TMEM215, MPRIP, SLC7A11, ABCA1, CMTM6, SV2A, SEC22C, TFPI2, KCNN3,
GLUL, DERL3, CTXN3, RORC, SHANK3, SFN, TRIM5, IL20, ZNF518B, PNPLA5, NEBL, TNFRSF19, RTL6, FAM217B, RAB8B, RBMXL1, FKBP5, LTB4R2, ZBTB4, MUC22, SLITRK2, ANKS1A, STRN, KIRREL3, RAB15,
SCN2A, TAT, CBX2, GPR26, CASP2, CNTD1, BRIP1, DNAJB5, HEY2, CRTAP, HYCC2, PDCD4, ACP1, MSTO1, UBE2O, PHACTR2, HPF1, DAAM1, NOC3L, APBB2, SGO1, KCNG3, CCR7, PFKFB2, RORB,
SLC5A7, SANBR, ODR4, LRRC55, RBMXL3, THUMPD3, GK, GATC, EIF5AL1, PHF21A, TECPR1, KRR1, FBXW8, ENPP4, POM121, CHD8, C1orf226, EPC2, LANCL2, HMGCS2, SLC17A8, H2AX, BEND2, ZC3H12C, BTF3L4,
KLLN, TMEM236, TCAIM, LACC1, IRS2, DHX34, MOB1B, ETNK2, SORT1, CHD7, CRPPA, POGLUT3, B3GALNT1, ICAM4, BCLAF3, IL6ST, TP53INP1, BFAR, BCL2L1, HSFY2, CD4, RS1, PTPRT, ZSCAN9, PRSS12,
STK31, EEIG2, KCTD12, SCN3B, PSME4, ARHGEF37, SPATA20, PBXIP1, GCC2, KIAA0513, EZH1, NAA40, IKZF4, TET3, ELOVL2, TSC1, FGF20, ADCYAP1R1, FN3KRP, FAM133B, GRM6, CLP1, CENPA, RBMXL2, MTF2,
HEPHL1, SLC30A10, ELFN2, IREB2, IGF1, PLBD1, DNAJB2, BNC2, NEXMIF, SLC5A3, PITX3, GOLGA3, CLMP, JRK, QKI, IRF4, SLC16A14, ANGEL1, CRKL, DDX21, RSPO1, STEEP1, MCUR1, ZDHHC20, RRP36,
GRK3, CTC1, CYP1A1, EPHA7, ERCC1, SYNRG, MIS18BP1, ATAD2B, CPS1, TLCD4, LDLRAD2, MCMBP, DIP2B, PARD6B, SLC22A7, ADIPOQ, ITIH3, PCDH7, UBE2Q1, MBOAT1, IGF1R, GALNT16, PDCD2, HAPLN4, DUSP11,
GABRA4, POM121C, GPI, SNED1, CCDC77, ATP5MC3, AGO1, CLCN5, TRERF1, PAX3, ESYT1, RGPD5, SPINK2, OPRK1, UBE2D4, SH3YL1, PLEKHM3, ADAM22, PTPN14, ADCY6, ADARB1, NOL3, PLS3, RDH11, MSRB3,
DYNLRB1, LPP, ZNF215, PLAC4, RNASE11, SCRN1, EFS, CEBPA, SMG1, RIMKLA, ZNF449, INHBA, CD2, CD164, HEPH, ALOX15, SHE, PDE2A, RGS5, LIMK2, MEIOC, NKD1, RPL23A, CACNB2, CHRNB2,
DOT1L, AP1G1, KCNJ13, SEC14L3, CHMP5, TECRL, SLC6A6, USB1, INSYN2A, RGPD4, ATM, NEU1, GABRB2, TANC2, PRR15L, IL17RD, MRFAP1, RAB3B, ITGB1BP1, SPTLC3, CSTF2T, KPNA6, KIAA0232, SON, CPT1A,
ATG12, NONO, GATD1, MPEG1, C2orf68, DLGAP4, FBXO28, SEC31A, WWP2, PIEZO2, NCEH1, PYCR1, FAT4, NHS, APH1B, PRKG1, KDM5A, PTPN11, ZNF662, WDR1, ZNF593, ENTPD1, PKP2, CLVS1, APLNR,
PLAGL2, PDE11A, ZNF516, NXPH3, ADAMTS15, C17orf75, ZYG11B, FRZB, NUDCD1, DDHD2, PPIF, GNRHR, MRPL53, CD55, BATF2, CLRN1, DENND2D, G3BP2, STK38, LIMCH1, MPO, PRKAR1A, BLOC1S2, MGRN1, CHMP2B,
LRP6, PPAT, NGFR, ORMDL3, TMEM245, SORCS1, CD24, SDR16C5, SEL1L, PPFIA4, MON2, IFNE, SH3TC2, IFNAR1, PAGR1, NAMPT, NLRC3, RBM15B, ASIC1, ZKSCAN8, RAPGEF6, NOS1AP, PPP1R8, POLR1F, JADE1,
ADAMTS4, DPH6, CARS1, KCNJ5, TUSC3, CLPB, TMTC4, PCDHB11, KIAA1614, PHF8, RND2, NCBP2, C16orf82, SYS1, KIF3C, ZNF384, WDR19, RAB6B, PLA2G4A, PPP1R13B, PLAG1, BCO2, CCRL2, CIAO3, ILDR2,
CCDC149, TMEM132B, SLC23A1, ADAMTSL3, PAN3, TOM1L2, TSLP, NFYA, YAP1, VMA12, CDHR1, C17orf107, CREB3L2, PCGF5, ALG9, SERTM1, UBXN2B, TMEM9B, RBFA, SLC16A12, PAK2, MALT1, KIF3B, AFF3, TMT1B,
PLXNA2, MYOCD, ZSCAN29, TMEM230, MFAP3L, AKT3, SNAPIN, RLIM, SAMTOR, FEZ1, DCUN1D1, ESR1, BNIP5, MAP3K2, CLIC5, ATG2B, IL10RA, UTP23, KIAA1217, KCTD6, RGMB, SV2B, YARS2, UBE2W, CALM1,
ZIK1, LDAF1, PEX5, CDY1, STRIP2, UVRAG, NRBP2, CDS2, PDLIM5, IPO9, SERPINB8, GANC, AJUBA, TAF5L, C1GALT1, SOCS5, F13A1, PLCXD3, CYCS, CNKSR2, PTGR3, MDM2, ARHGAP26, HSFY1, C16orf54,
ZBTB8A, TENM4, NKAPD1, YIPF6, CANX, AHNAK, RAI1, BTRC, NT5C2, ZNF543, KCNC1, GATA6, ERC1, PEX13, COL10A1, RAMP3, SLC12A5, AMZ2, ACP3, INPP4A, KRT37, SNAI1, CYBB, MRPS18B, ST6GALNAC2,
RCC2, FAM174B, CXCL9, FGD6, ST8SIA1, RIT1, MAFG, ZNF880, HUNK, ZBED11, ADAMTS6, SBF2, HES2, GNA15, DORIP1, FXYD3, IGFN1, ZC3HC1, SRCIN1, NEURL1B, BCL2L2, MASP1, CD209, CARD6, GATAD2B,
CREG2, PBOV1, BMPR1B, KREMEN1, MTR, FBXW2, NFRKB, CADM1, TLR6, TMEM263, PEAK1, KSR2, SFMBT2, AGPAT4, EVI5, PAG1, USP47, P3H1, COL8A2, WDR82, MTHFS, EPDR1, INPP4B, PLA2G4E, PLEKHA6,
CAPRIN1, PTGIS, TMEM50B, RALGPS1, PPP1R12B, RCOR3, INIP, USP13, TPD52L3, MAN2A2, H6PD, SAMD9, CCNG1, EYA2, ASB7, ZBTB7C, DES, ORC4, KDM5B, KCTD11, YAF2, SETD1B, OSTC, SPINT1, ISG20,
FAM169BP, BDH2, NPY2R, ZFP30, SPATA6L, ANTXR2, ARHGEF12, NUS1, LRFN1, HMGA2, CR1, TM2D2, RAB27B, WBP1L, RELCH, KCNK6, THSD7A, TFPI, TNK1, TMED7, MAN1C1, SBSPON, OSR1, BBS12, C8orf33,
CDSN, TRMT6, KDM2B, FBXL20, GASK1B, NFYB, SSR3, CCDC121, HSF2BP, PICALM, IGSF3, CDY1B, FKTN, REEP1, SYNPO, SPN, RNF187, FBXL17, BNIP3L, GIGYF2, MAP6, SCARF1, ATOH8, C1orf94, SCUBE3,
ZNF512, CYYR1, ADGRF4, PLA2G15, EDNRA, OR51E2, GBGT1, PAQR8, MARCHF6, HTR4, BAIAP2, NECAP1, B4GALNT3, UMPS, ZNF780B, ARHGAP42, NFKBIZ, UBE4A, PKD1, AMPD3, NUFIP2, PHC3, LAMP2, PAPOLA, ST8SIA3,
PAIP2B, RFFL, ASB1, ST20-MTHFS, MIP, GDAP1L1, UPRT, PGM3, LYRM7, RRAS, MOB3B, SLC1A2, BAAT, PDK3, DCAF12, PKNOX1, GNAI1, IDI2, CCDC88A, TRIM56, SBNO1, DCAF12L1, NUP62CL, NRK, SLA,
CHRNA5, NXT2, IGF2BP3, REEP5, PRDM9, ARHGEF33, MAN1A2, UNC119, FOXN4, ACTR2, CD28, SNAP29, REST, FAM171A1, SAMD12, AFG2A, ASPH, TBL1XR1, ZNF704, MACC1, MINDY2, LANCL1, FTSJ3, THAP9, GREB1,
PAPOLB, VPS53, NOTO, CLOCK, RALGAPA2, TMEM167A, ASH1L, EDA, RNMT, FASLG, FAM120C, SLC28A1, TRIM33, CNIH2, ZFP14, MECP2, ARFIP2, SHC1, LIPH, ANKRD22, MCTS1, VGLL4, ALOX12, PIK3AP1, SPTSSA,
ANKS4B, HSF2, DNPEP, BTN1A1, PTPN9, DTD2, NYAP1, SUPT7L, TAB1, UTP4, KLHL15, APOBEC3D, ANKRD46, GCLM, DUSP16, PMM2, SOBP, COL6A3, ZNF652, ZNF512B, DSC1, NELL2, SEMA3F, C1QL4, ACACA,
PSMB11, SNX19, SELENOT, SMCO3, TCFL5, ZBTB24, FAM107B, CEACAM5, CNTN2, CDCP1, CDKL2, SGPL1, ENDOU, BCL2L11, PARVA, TREM1, TPP1, MPV17, SHISA6, LINC03040, SPATA13, RIMS4, TTYH2, GAB2, CYP11B1,
NAA50, PRR11, FNIP2, MEGF6, UBN2, KATNAL1, C1orf116, CYP51A1, CELF1, AK3, KCNE4, GGCX, CRNKL1, HIPK2, SRPK1, SNRNP25, ACBD7, PPP2R3C, MXRA5, A1CF, BTN3A3, PARP9, HNRNPC, PYROXD1, MEOX1,
KCNJ12, MGAT4A, PTPN3, IL17REL, LSM14B, MTMR3, PDIA3, TM4SF18, ST8SIA5, VPS54, P2RY1, DNAH5, TNRC6B, EMILIN3, SLC25A29, ABCC1, RYK, PDCD5, TPRG1, HIF3A, RPS6KA2, BCKDHB, PELI2, PMF1, FAF2,
PTGFRN
